Organism: Xenopus tropicalis
Source: Gene Ontology annotations
Aspect: molecular function
Evidence codes: IEA electronic annotation

Genes annotated directly (1):
- gatm: enables, IEA

GO term: amidinotransferase activity
Catalysis of the reversible transfer of an amidino group to an acceptor.
Identifier: GO:0015067
Synonyms: transamidinase activity
Parent terms: is a transferase activity, transferring one-carbon groups
Child terms with annotated genes: glycine amidinotransferase activity (1)
